Set: Benign familial infantile epilepsy
Species: Homo sapiens
Database: Enrichr library Rare Diseases AutoRIF Gene Lists
Set type: genes associated with a disease
Resource: https://amp.pharm.mssm.edu/geneshot/

Genes (68):
- SCN2A (sodium voltage-gated channel alpha subunit 2)
- LGI3 (leucine rich repeat LGI family member 3)
- SLC4A10 (solute carrier family 4 member 10)
- PCDH19 (protocadherin 19)
- GABRA6 (gamma-aminobutyric acid type A receptor subunit alpha6)
- POLE (DNA polymerase epsilon, catalytic subunit)
- CHRNA4 (cholinergic receptor nicotinic alpha 4 subunit)
- STX1B (syntaxin 1B)
- CLCN6 (Cl-/H+ antiporter 6)
- PRRT2 (proline rich transmembrane protein 2)
- KCNQ3 (potassium voltage-gated channel subfamily Q member 3)
- ATP1A2 (ATPase Na+/K+ transporting subunit alpha 2)
- MBP (myelin basic protein)
- LGI1 (leucine rich glioma inactivated 1)
- SNAP25 (synaptosome associated protein 25)
- STXBP1 (syntaxin binding protein 1)
- PNPO (pyridoxamine 5'-phosphate oxidase)
- DEPDC5 (DEP domain containing 5, GATOR1 subcomplex subunit)
- NHLRC1 (NHL repeat containing E3 ubiquitin protein ligase 1)
- GALE (UDP-galactose-4-epimerase)
- EPM2A (EPM2A glucan phosphatase, laforin)
- TBC1D24 (TBC1 domain family member 24)
- WASF2 (WASP family member 2)
- MARCO (macrophage receptor with collagenous structure)
- CLCA2 (chloride channel accessory 2)
- CLC (Charcot-Leyden crystal galectin)
- VRK2 (VRK serine/threonine kinase 2)
- GLRA1 (glycine receptor alpha 1)
- HCN4 (hyperpolarization activated cyclic nucleotide gated potassium channel 4)
- DPT (dermatopontin)
- SCN3A (sodium voltage-gated channel alpha subunit 3)
- SLC5A11 (solute carrier family 5 member 11)
- ARC (activity regulated cytoskeleton associated protein)
- SCN2B (sodium voltage-gated channel beta subunit 2)
- ARX (aristaless related homeobox)
- PALM (paralemmin)
- CDKL5 (cyclin dependent kinase like 5)
- KCNE2 (potassium voltage-gated channel subfamily E regulatory subunit 2)
- CHRNA7 (cholinergic receptor nicotinic alpha 7 subunit)
- PEPD (peptidase D)
- SCN9A (sodium voltage-gated channel alpha subunit 9)
- KCNQ2 (potassium voltage-gated channel subfamily Q member 2)
- HHAT (hedgehog acyltransferase)
- SCN8A (sodium voltage-gated channel alpha subunit 8)
- MAL (mal, T cell differentiation protein (MAL blood group))
- BAD (BCL2 associated agonist of cell death)
- SRPX2 (sushi repeat containing protein X-linked 2)
- SCN1A (sodium voltage-gated channel alpha subunit 1)
- CHRNA2 (cholinergic receptor nicotinic alpha 2 subunit)
- KCNQ1 (potassium voltage-gated channel subfamily Q member 1)
- CLIC4 (CLIC family member 4)
- ATP1A3 (ATPase Na+/K+ transporting subunit alpha 3)
- KCNQ5 (potassium voltage-gated channel subfamily Q member 5)
- LGI4 (leucine rich repeat LGI family member 4)
- SPN (sialophorin)
- CLCN2 (chloride voltage-gated channel 2)
- CRH (corticotropin releasing hormone)
- PNKD (PNKD metallo-beta-lactamase domain containing)
- KCNA1 (potassium voltage-gated channel subfamily A member 1)
- CA2 (carbonic anhydrase 2)
- HP (haptoglobin)
- KCNT1 (potassium sodium-activated channel subfamily T member 1)
- CACNA1A (calcium voltage-gated channel subunit alpha1 A)
- MAK (male germ cell associated kinase)
- NPRL2 (NPR2 like, GATOR1 complex subunit)
- NAV1 (neuron navigator 1)
- GABRG2 (gamma-aminobutyric acid type A receptor subunit gamma2)
- SCN1B (sodium voltage-gated channel beta subunit 1)
